GO term: cytoplasmic translation
Species: Danio rerio
Database: Gene Ontology annotations
Description: The chemical reactions and pathways resulting in the formation of a protein in the cytoplasm. This is a ribosome-mediated process in which the information in messenger RNA (mRNA) is used to specify the sequence of amino acids in the protein.
Identifier: GO:0002181
Parent terms: is a translation
Child terms with annotated genes: cytoplasmic translational elongation (14); cytoplasmic translational initiation (20)
Aspect: biological process
Evidence codes: IBA biological aspect of ancestor; IEA electronic annotation; IMP mutant phenotype; ISS sequence or structural similarity

Genes annotated directly (6):
- rps28 (ribosomal protein S28): involved in, ISS
- rps21 (ribosomal protein S21): involved in, ISS; IBA
- ftsj1 (FtsJ RNA 2'-O-methyltransferase 1): involved in, IEA
- sars1 (seryl-tRNA synthetase 1): involved in, ISS; IBA
- rpl10 (ribosomal protein L10): involved in, IMP PMID:25316788
- rpl24 (ribosomal protein L24): involved in, ISS; IBA

Genes annotated directly: involved in, IBA (8):
- rpl36a (ribosomal protein L36A)
- rpl18a (ribosomal protein L18a)
- rpl36 (ribosomal protein L36)
- rpsa (ribosomal protein SA)
- rps8a (ribosomal protein S8a)
- rpl8 (ribosomal protein L8)
- rplp0 (ribosomal protein, large, P0)
- zc3h15 (zinc finger CCCH-type containing 15)

Further genes annotated to more specific terms (34):
- eif3f (eukaryotic translation initiation factor 3, subunit F)
- rnf14 (ring finger protein 14)
- eif2b4 (eukaryotic translation initiation factor 2B subunit delta)
- rnf25 (ring finger protein 25)
- eif4a2 (eukaryotic translation initiation factor 4A2)
- mcts1 (MCTS1 re-initiation and release factor)
- eif3k (eukaryotic translation initiation factor 3, subunit K)
- eif3m (eukaryotic translation initiation factor 3, subunit M)
- eif3ha (eukaryotic translation initiation factor 3, subunit H, a)
- eif3jb (eukaryotic translation initiation factor 3, subunit Jb)
- eif2s3 (eukaryotic translation initiation factor 2 subunit gamma)
- eif3hb (eukaryotic translation initiation factor 3, subunit H, b)
- znf598 (zinc finger protein 598)
- skic8 (SKI8 subunit of superkiller complex)
- eif3c (eukaryotic translation initiation factor 3, subunit C)
- ddrgk1 (DDRGK domain containing 1)
- pelo (pelota mRNA surveillance and ribosome rescue factor)
- eif3g (eukaryotic translation initiation factor 3, subunit G)
- eif3l (eukaryotic translation initiation factor 3 subunit L)
- ufl1 (UFM1-specific ligase 1)
- eif3ba (eukaryotic translation initiation factor 3, subunit Ba)
- eif3a (eukaryotic translation initiation factor 3 subunit A)
- trip4 (thyroid hormone receptor interactor 4)
- eif3i (eukaryotic translation initiation factor 3, subunit I)
- eif3ea (eukaryotic translation initiation factor 3, subunit E, a)
- nemf (nuclear export mediator factor)
- hbs1l (HBS1 like translational GTPase)
- ltn1 (listerin E3 ubiquitin protein ligase 1)
- mtrfr (mitochondrial translation release factor in rescue)
- rack1 (receptor for activated C kinase 1)
- denr (density regulated re-initiation and release factor)
- ascc3 (activating signal cointegrator 1 complex subunit 3)
- eif3d (eukaryotic translation initiation factor 3, subunit D)
- eif3eb (eukaryotic translation initiation factor 3, subunit E, b)
